Disease: ocular pterygium-digital keloid dysplasia syndrome
Species: Xenopus laevis
Database: Alliance of Genome Resources disease annotations
Description: A syndrome characterized by aggressive circumferential ingrowth of conjunctiva beginning in early childhood that is resistant to treatment, ultimately covering the cornea and resulting in loss of vision, and digital keloid formation after minor trauma that has material basis in heterozygous mutation in the PDGFRB gene on chromosome 5q32.
Identifier: DOID:0070821
Synonyms: OPDKD
Parent terms: is a autosomal dominant disease; is a syndrome; is a conjunctival disease; is a Keloid
Evidence codes: IEA electronic annotation

Associated genes (1):
- pdgfrb.S (platelet-derived growth factor receptor, beta polypeptide S homeolog): implicated via orthology, IEA based on PDGFRB (Hsa)
